Gene set: Ankyrin repeat-containing domain
Species: Caenorhabditis elegans
Database: WormEnrichr library InterPro Domains 2019
Set type: genes whose proteins contain a domain or belong to a family

Genes (22):
ape-1, brd-1, cnt-1, cnt-2, daf-25, dapk-1, fem-1, glna-2, glna-3, glp-1, hecd-1, lem-3, lem-4, lin-12, lrk-1, mask-1, nfki-1, pat-4, shn-1, tank-1, trp-1, trpa-1
